Organism: Homo sapiens
Source: Enrichr library lncHUB lncRNA Co-Expression
Set type: genes whose expression correlates most with the named gene across public RNA-seq samples
Resource: https://amp.pharm.mssm.edu/lnchub/

Genes (100):
USP17L12, CDCP2, IFNA4, OR2AJ1, USP17L19, USP17L24, OR10H5, USP17L23, USP17L20, ELOA3BP, OR4E2, SPATA31D4, OR2F2, OR10K1, OR2T35, CCDC116, IFNA14, OR13C8, CABP2, DUX4, OR2M2, H1-8, OR8B12, OR4C12, USP17L8,
USP17L26, DEFB113, CIMAP1A, OR1S2, OR2T1, USP17L28, USP17L2, DRC11L, DEFB136, BECN2, GPR148, OR1A1, GOLGA6L6, OR5AR1, OR10AG1, DEFB128, OR52M1, OR5W2, OR8D1, OR6F1, USP17L18, OR10K2, TAS2R16, USP17L27, MRGPRG,
ELOA3DP, OR8U3, VN1R4, USP17L29, ELOA3P, OR10G6, USP17L22, TTLL8, USP17L13, OR4K17, CCT8L2, OR4X1, OR14J1, LITAFD, OR4C16, USP17L21, USP17L10, USP17L17, OR10G9, OR2A5, WNT8A, OR51M1, OR5P2, PRKACG, OR5K4,
TBC1D28, DNAJB8, TBC1D26, GH2, OR2J1, USP17L7, KRTAP10-9, IQCF2, USP17L15, OR6J1, FOXD4L4, OR5AS1, GOLGA6L22, OR5A2, USP17L30, OR10Z1, USP17L25, OR51A4, OR5H14, OR10C1, OR6K6, USP17L5, OR1S1, USP17L11, GOLGA6L2

Set: LINC01737
